NR2F2 (nuclear receptor subfamily 2 group F member 2)
Homo sapiens, TFLink, small-scale evidence

Targets (7):
- HEY1 (hes related family bHLH transcription factor with YRPW motif 1): chromatin immunoprecipitation assay, inferred by curator [GTRD, ReMap, TRRUST]; PMID 29087512, 23345397, 29126285, 27924024
- POU5F1 (POU class 5 homeobox 1): chromatin immunoprecipitation assay, inferred by curator [GTRD, TRRUST]; PMID 23136034, 29087512, 27924024
- TFAP2A (transcription factor AP-2 alpha): chromatin immunoprecipitation assay, inferred by curator [GTRD, ReMap, TRRUST]; PMID 29087512, 20195529, 29126285, 27924024
- NTS (neurotensin): inferred by curator [TRRUST]; PMID 21030593, 29087512
- E2F1 (E2F transcription factor 1): chromatin immunoprecipitation assay, inferred by curator [GTRD, ReMap, TRRUST]; PMID 29087512, 22734039, 29126285, 27924024
- HEY2 (hes related family bHLH transcription factor with YRPW motif 2): chromatin immunoprecipitation assay, inferred by curator [ReMap, TRRUST]; PMID 29087512, 23345397, 29126285
- PPARA (peroxisome proliferator activated receptor alpha): chromatin immunoprecipitation assay, electrophoretic mobility shift assay, inferred by curator [HTRI, ReMap, TRRUST]; PMID 29087512, 29126285, 22900683, 11981036
